TG(22:4(7Z,10Z,13Z,16Z)/22:5(7Z,10Z,13Z,16Z,19Z)/o-18:0)
Homo sapiens, Harmonizome dataset HMDB Metabolites of Enzymes

Link: http://www.hmdb.ca/metabolites/HMDB54891
Set type: metabolite
Association: protein-metabolite associations by manual literature curation
Measurement: association by literature curation

Genes (34):
- APOA1 (apolipoprotein A1)
- APOA4 (apolipoprotein A4)
- APOA5 (apolipoprotein A5)
- APOB (apolipoprotein B)
- APOC3 (apolipoprotein C3)
- APOE (apolipoprotein E)
- CD36 (CD36 molecule (CD36 blood group))
- CEL (carboxyl ester lipase)
- CES1 (carboxylesterase 1)
- CETP (cholesteryl ester transfer protein)
- CPT1A (carnitine palmitoyltransferase 1A)
- CPT1B (carnitine palmitoyltransferase 1B)
- CPT2 (carnitine palmitoyltransferase 2)
- DGAT1 (diacylglycerol O-acyltransferase 1)
- DGAT2 (diacylglycerol O-acyltransferase 2)
- LIPA (lipase A, lysosomal acid type)
- LIPC (lipase C, hepatic type)
- LIPE (lipase E, hormone sensitive type)
- LIPF (lipase F, gastric type)
- LIPG (lipase G, endothelial type)
- LPL (lipoprotein lipase)
- MGLL (monoglyceride lipase)
- MOGAT1 (monoacylglycerol O-acyltransferase 1)
- MOGAT2 (monoacylglycerol O-acyltransferase 2)
- MOGAT3 (monoacylglycerol O-acyltransferase 3)
- MTTP (microsomal triglyceride transfer protein)
- P4HB (prolyl 4-hydroxylase subunit beta)
- PLB1 (phospholipase B1)
- PNLIP (pancreatic lipase)
- PNLIPRP1 (pancreatic lipase related protein 1)
- PNLIPRP2 (pancreatic lipase related protein 2 (gene/pseudogene))
- PNPLA3 (patatin like domain 3, 1-acylglycerol-3-phosphate O-acyltransferase)
- PNPLA4 (patatin like domain 4, phospholipase and triacylglycerol lipase)
- SLC27A1 (solute carrier family 27 member 1)
